# response to magnesium ion (GO:0032026)

Organism: Mus musculus
Source: miEAA, GO Annotations indirect mature

microRNAs (30):
- mmu-miR-181a-5p
- mmu-let-7b-5p
- mmu-miR-337-3p
- mmu-miR-24-3p
- mmu-miR-297c-5p
- mmu-miR-185-5p
- mmu-miR-466i-5p
- mmu-miR-223-3p
- mmu-miR-3074-5p
- mmu-miR-5101
- mmu-miR-124-3p
- mmu-miR-425-5p
- mmu-miR-654-3p
- mmu-let-7e-5p
- mmu-miR-1943-5p
- mmu-miR-466l-5p
- mmu-miR-3473a
- mmu-miR-883b-5p
- mmu-miR-466d-5p
- mmu-miR-21a-3p
- mmu-miR-882
- mmu-miR-7a-1-3p
- mmu-miR-1950
- mmu-miR-149-5p
- mmu-miR-17-5p
- mmu-miR-466k
- mmu-miR-297a-5p
- mmu-miR-155-5p
- mmu-miR-7a-2-3p
- mmu-miR-297b-5p
